# hereditary spastic paraplegia 49

Organism: Homo sapiens
Source: GenCC gene-disease validity submissions

Genes (1):
- TECPR2 (tectonin beta-propeller repeat containing 2): strong (autosomal recessive, Labcorp Genetics (formerly Invitae)) PMID:23176824 PMID:25590979; supportive (autosomal recessive, Orphanet) PMID:23176824; strong (autosomal recessive, PanelApp Australia) PMID:23176824 PMID:26542466; strong (autosomal recessive, G2P) PMID:23176824; 1 more

Identifier: MONDO:0014016
